Therapeutic Target Database, literature-reported target

Drugs by highest clinical status
Investigative: Sodium orthovanadate (inhibitor)

Function: Protein tyrosine phosphatase which stimulates progression from G1 into S phase during mitosis. Enhances cell proliferation, cell motility and invasive activity, and promotes cancer metastasis. May be involved in the progression of cardiac hypertrophy by inhibiting intracellular calcium mobilization in response to angiotensin II.
EC number: EC 3.1.3.48
Class: Phosphoric monoester hydrolase
Synonyms: Protein-tyrosine phosphatase of regenerating liver 3; Protein-tyrosine phosphatase 4a3; Protein tyrosine phosphatase type IVA 3; PRL3; PRL-3
Gene: PTP4A3
Target: Protein tyrosine phosphatase IVA 3 (PRL-3)
